GO0006024 glycosaminoglycan biosynthetic process
Mus musculus, miEAA, miRWalk GO mature

microRNAs (7):
- mmu-miR-340-5p
- mmu-miR-149-5p
- mmu-miR-15a-5p
- mmu-miR-26a-5p
- mmu-let-7b-5p
- mmu-miR-297a-5p
- mmu-miR-30e-5p
